Organism: Homo sapiens
Source: DSigDB
Evidence: Therapeutic Target Database

Inhibitor (5):
- CHRM3 (cholinergic receptor muscarinic 3)
- KCNH2 (potassium voltage-gated channel subfamily H member 2)
- CHRM4 (cholinergic receptor muscarinic 4)
- CHRM5 (cholinergic receptor muscarinic 5)
- CHRM2 (cholinergic receptor muscarinic 2)

Compound: Norclozapine
